Disease: linear skin defects with multiple congenital anomalies
Species: Homo sapiens
Database: GenCC gene-disease validity submissions
Identifier: MONDO:0010672

Genes (3):
- NDUFB11 (NADH:ubiquinone oxidoreductase subunit B11): supportive (x-linked, Orphanet) PMID:25772934
- COX7B (cytochrome c oxidase subunit 7B): supportive (x-linked, Orphanet) PMID:23122588
- HCCS (holocytochrome c synthase): supportive (x-linked, Orphanet) PMID:17033964
